Set: Cryptosporidiosis
Species: Homo sapiens
Database: Enrichr library Jensen DISEASES
Set type: genes associated with a disease
Resource: http://diseases.jensenlab.org/

Genes (13):
CD8A LY6G5B 18S CEMP1 TPI1 HSPA4 SLC15A1 CD4 CD40LG CD79A DBI EXO5 MARCHF6
